# CHD1

Organism: Homo sapiens
Source: Enrichr library Enrichr Submissions TF-Gene Coocurrence
Set type: genes that most often occur with a transcription factor in gene lists submitted by users
Resource: http://amp.pharm.mssm.edu/Enrichr

Genes (299):
JUN, SRCAP, SFPQ, BAZ2B, ARID2, SYNCRIP, ARRDC3, CHD4, PDS5B, CCAR1, ZNF292, YTHDC1, EIF1, DYRK1A, GTPBP4, PPIG, PPP1CB, CTCF, ZNF638, MCL1, RIF1, HOOK1, ATP1A1, YWHAZ, SMARCC1,
PIK3C2A, USP1, CREBBP, ANKRD12, DST, PDS5A, PTBP3, ARID1A, KMT2C, EPRS1, CEBPZ, PHIP, CUL3, STAG2, PTPN12, EIF4G2, RICTOR, FOXP1, APC, PTEN, TCF4, NPM1, HNRNPH1, TFRC, EZH2,
ARID5B, DDIT4, BACH1, MBNL1, BTAF1, ADNP, SLC38A2, STAT1, DDR2, SIRT1, PABPC1, IPO7, DDX5, ARID4B, PRRC2C, XRN1, NAMPT, DUSP6, DNMT1, JUNB, MED13, RANBP2, SERBP1, NF1, JMJD1C,
IVNS1ABP, LUC7L3, MAT2A, SRSF7, PAPOLA, POLR1G, ROCK2, SMC3, SUZ12, LRIG1, CDKN1A, HSPH1, HNRNPK, ETF1, KMT2A, SRSF3, ATP13A3, CHD2, U2SURP, MAP3K1, HNRNPA2B1, NFE2L2, HOOK2, SRSF11, KDM5B,
IQGAP1, EFNA2, NAP1L1, TRAF3, SMC4, REV3L, PRP4K, SPAG9, BPTF, DEK, NR3C1, ATP1B1, KDM6B, AHNAK, FOSL2, TAOK1, DHX15, THOC2, SRSF1, TMPO, BBX, ANKRD17, AFF4, KAT6A, TNRC6B,
NUP153, CHD6, RFX7, DDX17, BRD2, USP9X, NUCLEOLIN, CLTC, MRPS7, KLF6, NAA15, NOP58, TRIM33, WAPL, NFAT5, SMCHD1, ACTB, ZFC3H1, ERBIN, UBR5, CEMIP2, SREK1, DICER1, ATP2B1, ARID4A,
DMTF1, BRWD1, FEM1C, LBR, TCERG1, PTP4A1, TRA2B, GPI, EML4, COLEC11, BAZ1A, MCM6, OTUD4, CDK6, HSPD1, TOP1, JARID2, PDPK1, STAT3, MATR3, PNISR, GNA13, MYH10, CHD9, ZFP36L1,
CCNT2, FLNB, BIRC6, RBM26, FUBP1, KTN1, DHX9, ATRX, DUSP1, POLR1B, ASH1L, TSC22D2, AKAP9, SP3, NCOR1, PXDN, TNPO1, NIPBL, SMC2, DHX36, DDX21, RBM39, HECTD1, KPNB1, OSBPL8,
TPR, HSP90AA1, NUFIP2, SMG1, PPP1R12A, WDR43, LARP4, DNAJA1, WAC, AURKB, XPO1, USP15, MYC, LARP1, RAD21, MTDH, CHD7, CTDSP2, EEA1, TIPARP, RSF1, PBRM1, ROCK1, RB1, HNRNPC,
MED13L, CLIC4, NKTR, HNRNPD, PKN2, IFRD1, CSDE1, SON, MTF2, HSPA8, SF3B1, EIF5, MKI67, BHLHE40, SPEN, HNRNPU, KIF5B, AHCTF1, MACF1, ARHGAP5, FBXO11, SCAF11, SMARCA5, PCM1, MYCBP2,
LMNB1, ATP2A2, PCNA, EIF3A, PIK3R1, TOP2A, CREB1, RBBP6, TBL1XR1, HSPA9, THBS1, PRPF40A, SETD2, RSRC2, EP300, ANKRD11, WNK1, LCOR, MYH9, SLC4A7, SMARCA4, DDX6, SRRM2, RBM25, RB1CC1,
HIF1A, TRIP12, PNN, MDM2, PHF3, NCOA3, BCLAF1, BTG1, FOS, TOP2B, SKIL, DDX3X, IRS2, INTS6, CCNL1, NRIP1, IL6ST, SLTM, CTNNB1, ATM, EGR1, KMT2E, BDP1, SLK
